# Wiz (widely-interspaced zinc finger motifs) (part 1 of 2)

Organism: Mus musculus
Source: TFLink, small- and large-scale evidence

Targets (4807):
Ssc4d Ptma Huwe1 Fez1 Gpr108 Sspn Med31 Zfr Xiap Coa3 Rab14 Stat6 Gpr68 Srsf1 Mapkapk5 Ndufs8 Kazald1 Zdhhc3 Tceanc Sar1a Sp3 Ralbp1 Ndufaf3 Phka1 Fbxw11
Mrpl17 Nub1 Pierce2 Bcl6b Nmt2 Iqgap3 Gm20695 Ubr4 Pdgfa Dusp10 Wnt7a Ubac1 Ppan Nop14 Acvr1b Sun1 Rnd3 Tpra1 Hmg20b Chek1 Cnih4 Recql4 Zfp768 Srcap Mbnl3
Selenow Pdlim7 Rnf169 Mpnd Dus4l Stxbp2 Exosc10 Mmp17 Lyzl6 Mfap1b Dhdds Qrich1 Gtf2a2 Hikeshi Zmym1 Slc68a2 Sgk1 Ube2w Tnnt3 Clk2 Zfp346 Edrf1 Caprin2 Gm42878 Ubp1
Rpp14 Fcho2 Hnrnpa3 Pask Alg2 Lrfn1 Prmt5 Slc52a3 Cryzl2 Dram1 Twsg1 Mterf1a Nfic Pnn Rfc4 Dtx2 Ppp1r11 Clpb Maml1 Vps37a Timcc Ermp1 Fyttd1 Zfp472 Bbs9
Clasp2 Ylpm1 Sgce Ece2 Nckap5 Taf9b Dnajc24 Cacna1e Mrps27 Agbl3 Nol9 Mpp7 Inppl1 Rad54l Rbm46 Cdk17 Igsf11 Usp42 Ypel5 Bbs7 Trmt9b Decr2 Src Cdin1 Phospho2
Memo1 Acap3 Prkaca Trappc2b Plxna4 Tmem64 Gm21981 Anapc2 Chil5 Psd3 Lgi4 Ehd3 Cdc20 Mtg1 Ssna1 Otud5 Maf Pemt Ppp1r3d Klc1 Kmt2b Pum3 Pimreg Top1mt Fkbp1a
Dusp23 Crtap Prkag3 Atp6v0d1 Nell2 Zfand3 Lix1 Gtf2h3 Alg6 Gpr37l1 Atg2b Malt1 Spag4 Ip6k2 Coq2 Hap1 Tcaim Gm9958 Pop4 Gpx4 Tm9sf2 Chchd4 Fstl1 Ostf1 Fbxl18
Herc1 Zfp64 Cabp1 Pm20d2 Kcnmb4 Phyh Afap1l1 Eif2b1 Vsig10 Zfp617 Pik3c3 St8sia3 Pnpla3 Yipf2 Gfra2 Tuba1a Mcm4 Plag1 Iffo1 Nkiras2 Eno4 Calm3 Mlf2 Elmo2 Pprc1
Nt5c2 Gpx8 Cadm1 Fkbpl Rad51c Elavl1 Tiprl Tpd52l1 Slc23a2 Syt13 Zfp810 Ugcg Uqcrb Fam72a Ergic1 Mims2 Ubr2 Fam171a2 Mkks Ggct Rbm15 Rmi2 Mark3 Tmem169 Ndufs6
Rab31 Slc46a3 Ddx46 Clcn7 Cdc42se2 Zfp385b Man2c1 Fbxo45 Usp8 Psmg1 Ahi1 Ruvbl2 Ark2c Grik4 4930519P11Rik Trim68 Ranbp17 Tlr6 Utp4 Phtf1 Mthfd2l Papolg Ptprd Recql Cd2ap
Pcdhgc3 Eif2d Serf2 Vps25 Ikbip Eif4b Slx4ip Kbtbd3 Dennd5a Grep1 Rell1 Trdmt1 Cfl2 Pcdhb14 Epn2 Ramacl Lonrf1 Myo18a Fam110b Shank3 Dnajb1 Henmt1 Apol7a Snx8 Rreb1
Zfp944 Zc3h4 Eea1 Oxsm Pigz Itpr3 Fam168a Vps54 Sri Slc16a1 Nfam1 Zfp607b Casd1 Tmem167 Pabpc1 Mylip Wdr18 Dapk2 Idi1 Cep104 Klf2 Tafa2 Glyr1 Ankrd6 Usf3
Wdr53 P3h2 Rasl11b Cnn3 Sco1 Rbis Hif1an Ndufs1 Lamtor5 Slc6a21 Nrep Exosc1 Hipk4 Rbm8a Pcsk1n Dlst Rpl7 H2ac23 Eif3g Mgat4b Thoc2 Kifc5b Park7 Spaca6 Fam241a
Phf20 Ntan1 Ube2q2 Sh3gl2 Fam120b Hnrnpd Plcd4 Khdrbs1 Ap4m1 Stag2 Rasgrp2 Nfix Trib3 Dctpp1 Pnma3 Plrg1 Gm28051 Ovca2 Akap8 Rbm15b Klhdc1 Top6bl Nup205 Becn1 Mrps2
Xpo1 Atn1 Nfia Aars2 Cnot10 Cul9 Zfp868 Zfp334 N4bp1 Rsbn1 Sfxn2 Rusc1 Abt1 Fgfr1 Tbc1d10b Wdr24 Pold2 Focad Polr1f Ppp5c Ier5l Pip5k1a Tfg Sypl1 Eif2s3x
Lpin3 Zfp235 Cep97 Adsl Tm7sf2 Gtf3c2 Ppih Sh3rf3 Elfn1 Rnf122 Pgap4 Tasor Ndufaf4 Snrnp27 Dlgap4 Prkar1a H2ac22 Gpam Ftsj1 Lhfpl7 Ryr2 Cwc27 Fchsd2 Mro Pgk1
Slco5a1 St8sia1 Rgs10 Arhgap27 Glipr1l1 Dmxl1 Cep85 Slc2a3 Mavs Obsl1 Slc10a3 Eci1 Osgin2 Rbm19 Slc39a13 Cd55 Aasdhppt Asic5 Abr Socs2 Pgam5 Ptpn7 Dip2c Sub1 Acvr1
Snx15 Ctnnbip1 Magi2 Npr1 Polr3a Kcnj10 Zscan2 Pgghg Zbtb47 Poc1a Polr1h Snx19 Pnrc1 Tnfrsf11b Taf8 Prcp Vipr1 Poldip3 Pafah1b1 Noazfp Adipor1 Snhg11 Gstm1 Msrb2 Epb41l4a
Nipal2 Rrp12 Mboat7 Galk2 Hivep2 Gatad1 Astn1 Pecr Eef2k Scai Fubp1 Cd99l2 Cdca3 Tmem219 Vps26a Macir Tmem168 Phf14 Ddx21 Pmm2 Ndfip1 Sdk1 Gm28036 Mrps15 Pex5
Polg2 Ccnf Ankle2 Ddx24 Tapbp Extl2 Gabbr2 Tecpr2 Usp4 Zim1 Trim14 Ppil3 Scrn2 Chadl Fstl3 Gins3 Mageb3 Eif4g3 Psmb1 Snupn Cox7c Trappc14 Reps2 Fbxo7 Negr1
Prpf19 Srrt Ctnnal1 Lrrc52 Gdf5 Parp6 Cct8 Aqr Trap1 Spata20 Hrob Snhg16 D2hgdh Ahctf1 Ggact Pipox Dnai4 Mrpl48 Wdr41 Abcc1 Eif4h Asf1a Rasl10b Synj2 Ptprn2
Rdh5 Ush1g Rsrc1 Cdk5rap3 Eef1b2 Nkain4 Cdc25c Tmeff2 Arhgap39 Fbxo25 Mipep Bbof1 Cutc Lyzl4 Wscd1 Rnf166 Smim33 Crybg2 Arid1a Ndufaf5 Herpud2 Tspan6 Hmgb3 Satb1 Abcc10
Psmc3 Med9 Exoc7 Pls1 Smad7 Foxj2 Mlxip Trmt11 Derpc Cab39 Ids Chd2 Agfg2 Rad54b Ankib1 Fam221a Zfp704 Hoatz Zfp280d Zfp2 Gm5617 Casc3 Mien1 Efcab11 Pgm2l1
Snai2 Mrps25 Atp11c Zbtb18 Psph Ift80 Spdye4b Cdc40 Chek2 Mrpl33 Cxxc1 Eml1 Ctdspl2 Rab33b Intu Tfcp2l1 Epb41l1 Palld Tal2 Nol10 Smg8 Zfp974 Mrap2 Cops4 Dtl
Polr3e Kpna6 Cenps Il16 Zic4 Zfas1 Ik Rps15 Tesk1 Tubgcp4 Peg12 Pcdhb15 Washc3 Selenov Bphl Supt4a Zfp708 Tmem203 Ube2e3 Zkscan8 Septin1 Ethe1 Bnip1 Atp2c1 Nit2
Pcgf6 Pkn2 Il12b Mbnl1 Nif3l1 Dhrs13 Ppp2r5e Cox15 Efr3a Pdcl Klhl17 Insrr Rars2 Eif2a Atg4b Camkk2 Gpn1 Trim69 Scg2 Fam120a Slpi Gls Pkn3 Poldip2 Ank
Rad9b Ctc1 Net1 Hibch Vps35 Chka Cds1 Dnajb4 Rnaseh1 Nxph3 Fitm2 Il19 Epm2aip1 Nfx1 Por Atad2b Stx4a Ccdc77 Zfp395 Unc13b Dut Ypel1 Pnpla8 Zfp748 Cnot6l
Sec61b Zfp292 Snrpa1 Dst Ninj2 Iws1 Ighmbp2 Hist1h2ap Zbtb9 Gfra1 Sfxn5 Elovl1 Get1 Irf9 Rprd2 Gorasp2 Ndufa2 Ankrd16 Kbtbd2 Nsmce1 Ptpn3 Cnot7 Zfp422 Atf6b Dennd10
Mis18a Esyt2 Ildr2 Arl8b Tfip11 Mtfmt Trub1 Fhl4 Sertad4 Naa30 Prepl Trip4 Atp6v0a2 Polm Ndufb7 Taco1 Sptan1 Alg8 Tmem94 Pym1 Top3b Slc16a6 Clcn3 Ube3d Psma7
Trim46 Drg1 Chd9 Api5 Thap2 Xbp1 Slc16a3 Stk16 Hlf Dnajc19 Zfp58 Wdr45b Cdk5r1 Tmem132a Nipa2 Rps9 Ca13 Bbs10 U2surp Naa16 H2ac11 Degs1 Acsl1 Inka1 Vcf2
Tmem222 Kremen1 Rtkn2 Sbno2 Zswim5 Lrrc20 Otud7b Cdc42bpa Slc35a2 Tle1 Pcdhgb1 Smim10l1 Patz1 Ric1 Ambra1 Tpgs2 Slc39a6 Evi5 Tbc1d25 Dcaf7 Ndc80 Cecr2 Usp39 Rgs19 Lif
Map3k15 Cyp2u1 Zc3h14 Kcnb1 Rcc1 Gm3336 Mpv17l Sema5a Usp19 Yars1 Sh3bp2 Exoc3 Supt5 Wdr33 Sf3a3 Nradd Xntrpc Cdiptos Trappc5 Pds5a Ccdc174 Atosb Maco1 Alkbh2 Ss18l1
Bin3 Pex7 Rabif Pet100 Cdh23 Gorab Slc35d1 Endov Armcx5 Gpatch2l Sorcs2 Mecr Entpd1 Cnpy3 Lrrc4c Dpy19l4 Hmgxb3 Trim2 G3bp2 Ripor1 Dph5 Serpinb1a Enox2 Sumo1 Grk6
Gfod2 Ccny Nmral1 Emc7 Spryd7 Tnrc6b Sp1 Akap17b Nubp1 Denr Drc2 Rpusd2 Pccb Ddx31 Tmem130 Ints14 Gosr2 Cog5 Morn1 Nemf Lzts2 Stoml1 Hagh Rhpn1 Acoxl
Myo1d Tfb2m Washc5 Arrdc3 Mapre3 Trip10 Snai1 Cbl Ndufab1 Map4k5 Msl3 Ubl4a Rfx3 Zfp637 Pdap1 Lmnb1 Ppm1a Rft1 Adamtsl5 Erlin2 Ralgapa2 Pcdhb2 Rhbdf2 Cfap251 Smarcad1
Bcl11b Lss Vpreb1a Arl5b Zc3h11a Serf1 Zfp397 Hectd2 Tspyl3 Lrrc66 Taf13 Slc35g1 Dhx30 Zyx Dio1 Eef1akmt4 Tbp Uqcrh Ccdc138 Wiz Plin3 Caly Cdyl Plxna3 Nos1
Tgfbr3 Rab40c Pole2 Mrpl45 Slx4 Gpr22 Pik3r1 Vrk3 Prkrip1 Acer2 Brwd1 Nf2 Apool Atl3 Riok3 Tsn Zfat Matr3 Extl3 Cops9 Rap1gap Farp1 Cwc22 Gnl3 Qtrt2
Kdm3a Hyls1 Ndst3 Dact3 Usp3 Pdlim5 Rpl27 Inpp4b Ubxn7 Zfp763 Atg101 Psmc6 Smad5 Synj1 Mapk11 Septin2 Cdc27 Strip2 Bclaf3 Mettl25 Apmap Chd3 Hdhd5 Ttc16 Bet1
Nat10 Dlgap1 Tspan9 Arl13b Sart1 Nifk Farsa Coq8b Cdk12 Pabpc4 Bcl7c Asb13 Lamp1 Ccdc83 Marf1 Kiaa0895 Mindy4 Fam3a Zfx Miga1 Tap2 Rnf123 Kif11 Dhx32 Hapln2
Nr2c2 Chd4 Fgd6 Maf1 Taf5l Fam91a1 Fgf12 Micu2 Fkrp Npr2 Tnpo3 Pcdhga4 Gins1 Spsb1 Lamb3 Mplkip Dennd1a Rnaseh2a Ulk3 Chaf1a Syngr4 Sde2 Siglec15 Rab3ip Eeig2
Slc4a3 Slc13a5 Plekhb1 Ints1 Aldh16a1 Ccnj Ficd Ints2 Edar Gm3625 Pias1 Asns Apba1 Atp6v0e2 Rubcn Fam227b Cblc Trp53bp2 Myl12b Yars2 Snapc5 Zfp449 Proser3 Myl4 Zfp518b
Rims2 Ctsa Rbm11 Zscan26 Azi2 Sgpl1 Lratd1 Tm2d2 Zbtb33 Rwdd2b Rad17 Cds2 Cacfd1 Dnajb3 Med13l Cdk14 Zfp655 Fxn Gnai3 Irs2 Kif22 Uap1 Brd3 Vps18 Eif5a2
Hbq1a Fbxo22 C1ra Ift25 Cct4 Slc49a4 Pitpnm3 Cdca8 Utp6 Scg3 Inpp5f Mindy2 Fto Tmem18 Zfp105 Pmpcb Entpd7 Ext2 Itprid2 Tma7 Btd Ddost Plp2 Aldh1a2 Ppp1r12c
Fbxl14 Sdad1 Wdr81 Nt5m Ap2b1 Lpcat4 Acin1 Espl1 Tram2 Zfp758 Gm10549 Pcp4 Gtpbp4 Frs3 Rprd1a Surf1 Rab11a Foxo6 Alas1 Msh4 Snx18 Kif16b Cpne1 Ccdc71 Psen1
Pdrg1 Cisd3 Kif1a Fads3 Gmeb2 Abl2 Rbm4b Qser1 Amfr Vps28 Cep83 Atxn7 Cfap54 Atp7b Pbld2 Paqr9 Snx24 Trim26 Sall4 Map7 Vezt Heyl Saysd1 Rufy2 Fam171a1
Ppfia3 Nsun2 Hmg20a Mapk1ip1l Itih1 Gtf3c6 Pabpc5 Ppp1r12b Mrps5 Tsga10 Rnasel Nemp2 Aplf Tmem164 Fosb Bmf Pinx1 Mpp3 Cep131 Rwdd3 Kif13a Arap2 Scamp4 Rint1 Cinp
Slc35b4 Anp32a Ppp4r3b Pten Sh3bgrl2 Ccdc150 Gmfg Abhd5 Vps13d Plekhj1 Rnf20 Rps3 Gramd1b Pggt1b Nthl1 Med13 Opa3 Tmem131 Mroh8 Erap1 Bdp1 Abitram Dis3l Nars1 Camkmt
Pigu Tex26 Dtymk Efna1 Hivep3 Cmc1 Scnm1 Ints5 Ly6k Btbd10 Dync1h1 Usp53 Itga10 Ercc3 Pir Faxc Klhl7 Slc25a11 Raph1 Slc1a2 Rad51d Tcf12 Hdc Cntfr Mnd1
Cnot2 Babam1 Abcg2 Ppp1r2 Elovl2 Syn1 Lrrc47 Btbd6 Cpsf6 Rnf167 Atp11a Orc2 Clec4g Tent5d Atp5mf Mcm8 Vac14 Fndc1 Gnpda2 Vps41 Ado Dedd Nr6a1 Styx Ptges2
Aurkb Rnf139 Pex13 Uba5 Mepce Crppa Urgcp Mtmr7 Rtraf Dmxl2 Myo5b Ltv1 Cnst E2f2 Mafa Rmi1 Cfap52 Med6 Psma2 Myl12a Rab21 Styk1 Gli2 Carf Ino80c
Fhl1 Mtnr1a Tnpo1 Rsf1 Slc26a6 Cplane1 Mettl15 Ring1 Selenom Tgfb1i1 Capn10 Rtl8c Sirt7 Bcorl1 Rbm42 Slc19a1 Fbxw17 Arid4a Ipo8 Qtgal Timp3 Ywhag Tapt1 Git1 Med4
Fbxl17 Sptssa Nrxn2 Sgo1 Ankef1 Dera Egr1 Slc38a8 Zbtb8a Cluh Smim7 Zfp148 Arhgap22 Copg1 Rabggta Pi4kb Sucla2 Slc25a45 Btbd7 Ankrd17 Exog Tmem9b 4930523C07Rik Ddx25 Gnl2
Ppp1cb Mta3 Ramp1 Pdgfrl C2cd3 Nabp2 Map2k7 Setd5 Pbld1 Fam131b Csdc2 Mynn Tusc1 Lta4h Arfgap1 Cep76 Il17d Ksr2 Vps37d Defb42 Ints4 Pkia Zfp777 Lsmem1 Ubn2
Pkp4 Zfp454 Tnfaip8l1 Mtf2 Cenpu Crbn Wdr76 Ern1 Chn1 Ttc39a Mtif2 Nrarp Clec2l Cyb5r1 Zfp35 Dhdh Polr1b Zfp62 Wrnip1 Foxe1 Katna1 Dffa Dnah10 Eif4enif1 Apc
Orc1 Coa7 Peg10 Tex14 Nrm Actb Ube2e1 Rb1cc1 Nectin1 Rhbdd2 Mical2 Bag6 Arl3 Zfp740 Qki Strbp Zfp114 Tuft1 Rab27a Nbr1 Amacr Nosip Slc34a2 Gprasp1 Ccdc192
Abcc5 Nek11 Ino80d Map2k3 Abraxas2 Rabl2 Adck5 Ebf1 Frg2f1 Hps3 Trappc8 Sphk2 Zfpl1 Mettl8 Nmrk1 Nsf Gatd3a Iqgap1 Pdxdc1 Cacna1i Ky Nipal3 Cog1 Ccdc40 Ppdpf
Lgals3bp Sv2a Fxr2 Vps16 Gpr156 Mboat2 Dnttip2 Trpv2 Cspg5 Aggf1 Birc6 Invs Diaph1 Ttc34 Cdk4 Dna2 Gm8206 Mms19 Chkb Ostm1 Ola1 Nrxn1 Pcyox1 Ube2l6 Alg10
Obi1 Dnmt3b Slc9a1 Glrx3 Sdc1 Cln8 Garem2 Pde6d Zfp959 Slc25a53 Them4 Pum1 Rnf145 C1galt1c1 Vti1b Rtbdn Insyn1 Tmem59 Nipa1 Slc25a33 Wfs1 Nudt9 Hoga1 Cav2 Nfkb2
Macroh2a1 Rab5a Brk1 Fam187b Aldh1l2 Snx1 H2bc18 Pgbd1 Clcn4 Pcdhb8 Rnf114 Gm26596 Ptprm Zbed3 Eif2s2 Tppp Mmp9 Rbm12 Fam124a Fam241b Eefsec Cfap46 Rbpjl Rpap1 Ctnna3
Cdon Ttc14 Gucy1b1 Zfp354c Arhgef2 Hscb Trpc4ap Ccdc15 Ciz1 Kiz Golga7 Nxpe3 Zmym2 Xpo6 Mtfr1 Mzt2 Sf3a2 Ctnnbl1 Arf6 Kif5b Nrip1 Mtdh Napa Pfn2 Brd10
Krr1 Mid1 Ctbs Zfp27 Slc25a28 Grap2 Ube2k Klhdc8b Trp53i13 Nme6 Cdkn2d Spryd4 Ralgapa1 Dennd1b Rab3gap2 Rars1 Zbtb14 Gspt1 Kcp Cmtm4 Wwc2 Ap1ar Tctn3 Ccnc Gtpbp6
Ddias Vps11 Tnfrsf9 Tmem177 Cfap44 Vapa Fbxo6 Polr3h Klhl2 Ssr2 Lhpp Oxsr1 Sfmbt1 Zfyve1 Plch2 Mt1 Rps20 Evc Pnrc2 Herpud1 Hs6st1 Ngly1 Creb3 Slc16a11 Ankrd9
Trnp1 St7 Lsm14b Aste1 Pofut2 Iqce Slc60a2a Itgb3bp Pate2 Cabyr Emg1 Vsnl1 Cers6 Ints6 Gadd45g Lrrc40 Rbm43 Elovl7 Rev1 Htra2 Dusp13 Arpc5 Bpgm Pno1 Nkpd1
Rpl37 Nsd3 Exosc3 Sik2 D7Ertd443e Tmem108 Vta1 Upp2 Rps5 Pkn1 Actn4 Las1l Otud3 Tspan1 Frat1 Gck Cxcr4 Snx9 Tln1 Naa12 Bud31 Rpl23a Sema5b Gstp1 Nup214
Gtpbp2 Zfp518a Gda Mtmr6 Sugct Sfmbt2 Zc3h8 St6galnac3 Abtb1 Trabd2b Dph6 Grk4 Bckdha Ift56 Pnisr Pacrgl Me3 Fbxo11 Ptdss2 Odf2l Zscan22 C1ql4 Eif3f Tgs1 Npy1r
Xkr8 Med12 Faf1 Brca2 Dab2ip Inip Nnt Zfp566 Hmces Kctd6 Slc6a17 Ehmt1 Blmh Slc25a16 Zfp280b Erbb3 Rhou Snx2 Insm1 Dmap1 Cept1 Slc26a2 Tamm41 Cul5 Chpt1
Mgat4a 1700069L16Rik Rrh Spc25 Rfxap Raly Hacd1 Npepps Hook3 Htr3a Ice1 Gtpbp8 Ankrd13d Myo5a Gm10762 Hcrtr1 Slc38a1 Ppa1 Zfp410 Mrpl35 Ddt Kdm5b Rims1 Rap2c Atp6v1h
Pcyox1l Gen1 D630045J12Rik Prr14l Ptgs1 Rbm7 Erbin Mb21d2 Ninj1 Unkl Zfp473 Rora Cbfa2t2 Snrnp48 Lrrfip2 Adat1 Mfsd1 Eid2 Id2 Kif17 Zfp24 Kansl3 Tubb2a Slc41a1 Abhd14a
Fra10ac1 2510039O18Rik Rnf10 Ephb1 Gclm Srm Rpl41 Ipo5 Cntd1 Smpdl3b Catsperg1 Camk2g Cbll1 Slf1 Rnf150 Ubqln2 Fa2h Rhog Spats2 Tomm40l Proser2 Tox Rbfox3 Sft2d1 Psmb2
Smim17 Chrac1 Glmn Otos Olfm1 Rfx8 Rpl31 Xylt1 Zfp28 Pomk Plpp6 Epdr1 Carinh Znfx1 Rab5if Gata3un Lrrc27 Iba57 Dxo Rnf121 Gm20715 Lsm8 Bbip1 Nup50 Tmem150c
Gemin7 Fbxo33 Esam Cmtm1 M6pr Erc1 Cc2d2a 1810010H24Rik Prpsap2 Trim44 Fam167a Kcnj11 Rcbtb1 Ipo13 Wif1 Pithd1 Afdn Zfp664 Itgb1 Ccdc86 Kxd1 Ttll4 Trpm8 Mcm7 Stmn1
C8g Bbs5 Pde4c Slc24a3 Rgs7 Rex1bd Otop2 Rpl22l1 Plppr2 Ank2 Zfp119a Birc2 Abcd1 Lrrc71 Atp8a2 Galnt10 Ttc21b Snf8 Ift46 Gpatch2 Usp20 Lbr Med12l Parpbp Nrg3
R3hcc1 Fuz Sack1h Katnal1 Dll3 Slc3a2 Zfp40 Arl2bp Ulk2 Tssk6 Ndufa10 Ddx51 Mipol1 Npas2 Araf Flii Atf6 N4bp2l1 Chd1 Atp5me Rps21 Rasgef1b Slco3a1 Noc2l Flywch2
Zdhhc18 Elp1 Tbrg4 Rnmt Urod B3glct Wsb2 Ptpn22 Trappc3l Irak2 Pdzd9 Engase Kcna4 Pelp1 Tcerg1 Ywhae Mycn Prdx3 Pus3 Adamts6 Inca1 Dnph1 Fbxl9 Hspa2 Chsy3
Calb2 Cog6 Nup85 Mroh7 Enc1 Samd4 Rngtt Marchf6 Asb6 Gse1 Vps36 Slc35f5 Sltm Psen2 Tcf4 Bst1 Tdp2 Usp5 Dnlz Tnip1 Gba2 Zfp512 Hspa1b Eef2kmt Haus6
Mcee Ccser1 Jdp2 Rnf170 Pcbp3 Lpcat3 Zbtb26 Sfpq Otub2 Cln5 Glrb Rnf111 Swi5 Gm42791 Rabgap1 Entpd5 Ttc38 Aig1 Wdr1 Tmem267 Abca8b Palb2 Cnih1 Ublcp1 Pyroxd1
Calm2 Elf5 Tmem191 Thrap3 Nudt17 Kcnj6 Dcaf8 Card19 Nqo2 Tmem65 Hspg2 Nbeal1 Golt1b Lnpep Mkln1 Trrap Borcs5 Alkbh4 Sys1 Slc2a4 Cacnb3 Zzef1 Cfap74 Elf1 Fgfrl1
D3Ertd751e Nfat5 Rab9 D430041D05Rik Celsr3 Snapin Ndufs5 Krtcap2 Ankrd46 Luc7l Bok Csrp1 Ttll3 Hace1 Pfkfb3 Ankrd10 Rev3l Btbd19 Lrfn2 Chp1 Etfrf1 Gm20517 Ccdc6 Gpr45 Pcdhb12
Wbp4 Exosc5 Ggt7 Hnrnph1 Brd7 Scyl2 Adgrb3 Slc27a3 Zdhhc14 Zmynd11 C1rb Cox7a2 Zfp318 Rpl18 Nasp Zdhhc16 Pde4b Ap3b2 Ro60 Got2 Tbc1d16 Slc41a2 Zranb3 Guk1 Nfkb1
Dguok Dennd4c Gmcl1 Zfp663 Dipk1a Chtf8 Ccdc117 Dusp15 Pigq E2f8 Stk24 Sil1 Tspoap1 Tmem44 Socs5 Sbno1 Ndufv2 Pitpnb Med28 Galnt7 Itsn1 Slc31a1 Ube3a Cenpw Cfap126
Usp22 Aen Kcnq3 Xrcc4 Tmbim4 Frg1 Pknox1 Itga9 Cul3 Tcea2 Ppp2r5d Pde4d Trim7 Six1 Tmc7 Emc4 Kifc1 Cplx1 Airim Sgsm2 Ppp6r1 Ebag9 Porcn Trim32 Pik3c2a
Nhs Traf6 Mlf1 Muc1 Rbm18 Elf2 Pgap2 Cdh2 Susd6 Ikzf2 Erc2 Coxfa4 Zfp696 Zfp638 Tsen2 Uqcc3 Vezf1 Lxn Inha Ascc3 Hes6 Cyren Vps8 Akr1a1 Cfap69
Gnb1 Rad18 Fkbp14 Catsper2 Mrpl52 Ccnb2 Cdca4 Sipa1l1 2010109A12Rik Fhip2a Sh3tc1 Selenof Tpgs1 Bach2 Krit1 Ppp1r7 Gm6658 Zfp692 Pjvk Exd1 Vps51 Cpd Ppm1j Cspp1 Lrrc4
Anapc7 Nup42 Krcc1 Nus1 Oxnad1 Ufl1 Leo1 Med20 Urb2 Tank Abhd12 Prpf38a Pced1a Glud1 Samd1 Arl2 Rfc3 Ttll11 Sec61a2 Isoc1 Rpl18a Usp14 Tvp23a Plekhg4 Camsap2
Vps4b Ppp2r1a Mapk8ip3 Bloc1s1 Ep400 Cpt1a Gli1 Sec13 Yjefn3 Uap1l1 Slc30a9 Ddx50 Gm11042 Arb2a Nlgn1 Tpm3 Gskip Cmtm6 Sae1 Zfp110 Rrm2b Ercc8 Mbtps2 Slc9a4 Rmnd5a
Hmgxb4 Ppif Igsf3 Mtus1 Ctdp1 Rtl8b Ift172 Atp5f1c Dusp7 Sec14l1 Naaa N4bp2l2 Eepd1 Adar Btg3 Rnf24 Zfp592 Kbtbd6 Pde8a Csnk1d Stk38 Cyp4x1 Zmym5 Pigo Saal1
Rbfa Tra2a Zfp940 Slc12a2 Clcn1 Ndufc1 Ets2 Alg9 Zfp383 Optn Fbxo34 Pfn4 Phrf1 Trmt1 Maea Snx33 Upb1 Shmt2 Alyref2 Cfap184 Prdx6 Glra2 Fgf18 Tfdp2 Nup37
Klhl32 Map3k1 Atp1a1 Actr5 Disp3 Ivd Ciao3 Rims3 Tedc1 Atg5 Elapor1 Vat1l Itprip Rab24 Sox11 Cog4 Me1 Gm49486 Npm1 Sugt1 Cog7 4930558K02Rik Bptf Gna12 Grin2b
Prkcsh Chd6 Dnaja2 Dagla Dvl3 Rtn4r Jph4 Cfap210 Hcfc2 Hnrnpdl Blm Parp4 Ibtk Gatad2a Lzic Limk2 Zbtb25 Ano10 Fbxl3 Zng1 Cryba2 Tuba8 Rbmxl1 Zfp687 Ciart
Setd2 Frmd5 Piezo1 Ptp4a1 Tpd52 Polr2k Pcsk7 Slc7a6 Dennd4b Fdx2 Lyrm2 Slc25a25 Tcf7 Cox10 Ubac2 Magix Plin2 Nrxn3 Ero1a Tnik Pkig Adam15 Pdzd7 Synm Alg14
Bzw1 Rabgap1l Rpa1 Mettl28 Ahcyl2 Nckap1 Commd3 Tdrd7 S100pbp Lrrc8b 1500011B03Rik Nalf2 Aff1 Grk5 Txndc15 Rnf34 Slirp Olfm3 Fbxw5 Prdm5 Dhx57 Gtf3c4 Tnfsfm13 Tmem123 Csnk2a2
Mif Utp14a Mif4gd Atl2 Mtres1 Ctnnd2 Sharpin Ism2 Dynll2 Tars2 Nsrp1 Fut1 Ddx41 Tspyl5 Syncrip Utp3 Tpd52l2 Aurkaip1 Prpf39 Traf7 Smim14 Prorp Rps29 Dync2li1 Ppip5k1
Arhgdia Stk39 Mpzl3 Ist1 Zrsr2-ps1 Map3k9 E130116L18Rik Map3k4 Arrdc1 Sqor Cdca5 Zyg11b Hnrnpm Dtwd2 Mrpl14 Narf Pja2 Fn3krp Frmd6 Anks1b Mtrex Fam161b Lingo2 Fam204a Perp
Nipbl Coro1a Tmem127 Psme4 Prr13 Gm5468 Lin54 Ralgps1 Pcdha11 Cenatac Ubqln4 Gm20458 Il20ra Ttll13 Strada Rab18 Actr6 Hspa12a Akap11 Grm8 Slc25a3 Tsen54 Tab2 Kyat3 Cklf
Vldlr Vcpkmt Sf1 Nyap1 Kifbp Ppard Gfus Ndufa12 Pde4dip Ppp1r16a Ppie Ablim1 Fbxo31 Pgbd5 Cenpv Scn8a Map3k10 Trpc6 Aasdh Ica1l Hexd Trps1 Bola3 Edem1 Ltbp1
Adamts10 Zfyve9 Ing5 Unc13a H2bc7 Gys1 Daam1 Akap7 Tra2b Prorsd1 Mier3 Naa15 Nol6 Ndufs2 Mknk1 Ccdc38 Wdcp D130043K22Rik Zfp830 H2ac7 Dnaja3 Ccdc121 Rpl24 Mrpl58 Col9a2
Zdhhc13 Mrm1 Pvr Atp6v1g2 Mcm3 Gm28044 Rbak Rhoq Ints9 Ppp1r26 Hspa13 Pdk1 Gapvd1 Msh3 Lyrm9 Ccdc92b Psma1 Trim27 G0s2 Garin5a Sms Coq6 Cd83 Rnase4 Ddrgk1
